cell differentiation
Homo sapiens, miEAA, miRPathDB GO Biological process mature

microRNAs (111):
hsa-let-7b-3p, hsa-miR-1-3p, hsa-miR-101-3p, hsa-miR-106a-5p, hsa-miR-1179, hsa-miR-1181, hsa-miR-124-3p, hsa-miR-1249-3p, hsa-miR-125a-5p, hsa-miR-125b-5p, hsa-miR-126-3p, hsa-miR-128-1-5p, hsa-miR-128-2-5p, hsa-miR-128-3p, hsa-miR-130a-3p, hsa-miR-130b-3p, hsa-miR-132-3p, hsa-miR-133a-3p, hsa-miR-133b, hsa-miR-135a-5p, hsa-miR-135b-5p, hsa-miR-138-5p, hsa-miR-139-5p, hsa-miR-140-5p, hsa-miR-141-3p,
hsa-miR-144-3p, hsa-miR-145-5p, hsa-miR-146a-5p, hsa-miR-148a-3p, hsa-miR-148b-3p, hsa-miR-152-3p, hsa-miR-153-3p, hsa-miR-155-5p, hsa-miR-17-5p, hsa-miR-181a-5p, hsa-miR-182-5p, hsa-miR-184, hsa-miR-185-5p, hsa-miR-18a-5p, hsa-miR-190a-3p, hsa-miR-196a-5p, hsa-miR-199a-3p, hsa-miR-199a-5p, hsa-miR-19a-3p, hsa-miR-19b-3p, hsa-miR-200a-3p, hsa-miR-200b-3p, hsa-miR-200c-3p, hsa-miR-203a-3p, hsa-miR-204-5p,
hsa-miR-205-5p, hsa-miR-206, hsa-miR-20a-5p, hsa-miR-21-5p, hsa-miR-210-3p, hsa-miR-212-3p, hsa-miR-218-5p, hsa-miR-219a-5p, hsa-miR-22-3p, hsa-miR-221-3p, hsa-miR-222-3p, hsa-miR-223-3p, hsa-miR-224-5p, hsa-miR-27a-3p, hsa-miR-27b-3p, hsa-miR-29a-3p, hsa-miR-29b-3p, hsa-miR-29c-3p, hsa-miR-30a-3p, hsa-miR-30a-5p, hsa-miR-30b-5p, hsa-miR-30c-5p, hsa-miR-30d-5p, hsa-miR-31-5p, hsa-miR-3201,
hsa-miR-328-5p, hsa-miR-331-3p, hsa-miR-335-5p, hsa-miR-339-3p, hsa-miR-33a-5p, hsa-miR-33b-5p, hsa-miR-34a-5p, hsa-miR-34b-5p, hsa-miR-34c-5p, hsa-miR-378a-3p, hsa-miR-429, hsa-miR-4467, hsa-miR-448, hsa-miR-449a, hsa-miR-451a, hsa-miR-4678, hsa-miR-4791, hsa-miR-486-3p, hsa-miR-495-3p, hsa-miR-497-5p, hsa-miR-5003-5p, hsa-miR-518c-3p, hsa-miR-548az-5p, hsa-miR-548t-5p, hsa-miR-5689,
hsa-miR-574-3p, hsa-miR-582-5p, hsa-miR-604, hsa-miR-656-3p, hsa-miR-663a, hsa-miR-6885-5p, hsa-miR-708-5p, hsa-miR-765, hsa-miR-9-5p, hsa-miR-93-5p, hsa-miR-96-5p
